Organism: Homo sapiens
Source: Harmonizome dataset GO Biological Process Annotations 2025
Set type: biological process
Association: gene-biological process associations from curated gene annotations
Measurement: association by literature curation

Genes (11):
MTHFD1, MTHFR, ST20-MTHFS, TYMS, MTHFD2, MTHFD2L, SHMT1, SFXN1, SHMT2, GNMT, SFXN3

Set: one-carbon metabolic process
The chemical reactions and pathways involving the transfer of one-carbon units in various oxidation states. (Gene Ontology, GO_0006730)
Link: http://amigo.geneontology.org/amigo/term/GO:0006730
